Organism: Danio rerio
Source: Alliance of Genome Resources curated wild-type expression
Aspect: zebrafish anatomy

Genes expressed here (8):
- calb2b (calbindin 2b): (Hatching:Pec-fin, immunohistochemistry) PMID:21791527; (Larval:Protruding-mouth, immunohistochemistry) PMID:21791527
- col2a1a (collagen, type II, alpha 1a): (Larval:Protruding-mouth, RNA in situ) PMID:26404503
- frzb (frizzled related protein): (Hatching:Long-pec, RNA in situ) PMID:23806211
- mir200a (microRNA 200a): (Larval:Protruding-mouth, RNA in situ) PMID:21791527
- satb2 (SATB homeobox 2): (Hatching:Long-pec, RNA in situ) PMID:23555697; (Pharyngula:Prim-25, RNA in situ) PMID:23555697
- sox10 (SRY-box transcription factor 10): (Larval:Protruding-mouth, RNA in situ) PMID:33234718; (Hatching:Long-pec, RNA in situ) PMID:33234718
- tbx18 (T-box transcription factor 18): (Larval:Protruding-mouth, RNA in situ) PMID:12175500
- tln1 (talin 1): (Larval:Protruding-mouth, RNA in situ) PMID:29707441

Further genes annotated to more specific terms (20):
abcc6b.1, bmper, col10a1a, col1a1a, col1a2, col22a1, cyp26b1, dlx2b, dlx3b, dlx5a, entpd5a, fgf20a, panx3, runx2a, runx2b, sgms2a, sod3b, sp7, spp1, vdra

Structure: palate
Anatomical cluster that is the upper roof of the mouth that is roofed by bones such as the parasphenoid, prevomer, metapterygoid, orbitosphenoid.
Identifier: ZFA:0005509
Parent terms: is a anatomical cluster; part of cranium
Child terms with annotated genes: parasphenoid (20)
